Organism: Rattus norvegicus
Source: PathWhiz, Enrichment Map gene sets
Note: members projected from human orthologs

Genes (10):
Dhfr Ftcd Ggh Mtfmt Mthfd1 Mthfd1l Mthfd2 Mthfr Mthfs Slc46a1

Pathway: Methylenetetrahydrofolate Reductase Deficiency (MTHFRD)
Identifier: PW000519
